abnormality of glycolipid metabolism
Homo sapiens, Harmonizome dataset HPO Gene-Disease Associations

An abnormality of glycolipid metabolism. (Human Phenotype Ontology, HP_0010969)

Link: http://compbio.charite.de/hpoweb/showterm?id=HP:0010969
Set type: phenotype
Association: gene-phenotype associations by mapping disease genes to disease phenotypes
Measurement: association by data aggregation

Genes (8):
GNPTG, GBA1, GM2A, MCOLN1, GNPTAB, PSAP, HEXA, HEXB
